Organism: Homo sapiens
Source: Harmonizome dataset GO Biological Process Annotations
Set type: biological process
Association: gene-biological process associations from curated gene annotations
Measurement: association by literature curation

Genes (7):
USF2, USF1, SRF, NCOA1, FOXA2, CHMP1A, RRP8

Gene list: carbon catabolite regulation of transcription
A transcription regulation process in which the presence of one carbon source leads to the modulation of the frequency, rate, or extent of transcription of specific genes involved in the metabolism of other carbon sources. (Gene Ontology, GO_0045990)
Link: http://amigo.geneontology.org/amigo/term/GO:0045990
